# endometria

Organism: Homo sapiens
Source: Harmonizome dataset GeneRIF Biological Term Annotations
Set type: biological term
Association: gene-biological term associations from literature-supported statements describing functions of genes
Measurement: association by literature curation

Genes (25):
- CFL1 (cofilin 1)
- GHRL (ghrelin and obestatin prepropeptide)
- STS (steroid sulfatase)
- GAS6 (growth arrest specific 6)
- AXL (AXL receptor tyrosine kinase)
- BECN1 (beclin 1)
- BAX (BCL2 associated X, apoptosis regulator)
- ADIPOR2 (adiponectin receptor 2)
- GHSR (growth hormone secretagogue receptor)
- MKI67 (marker of proliferation Ki-67)
- STXBP3 (syntaxin binding protein 3)
- HSD17B1 (hydroxysteroid 17-beta dehydrogenase 1)
- ADIPOQ (adiponectin, C1Q and collagen domain containing)
- TGFB2 (transforming growth factor beta 2)
- CYP19A1 (cytochrome P450 family 19 subfamily A member 1)
- PTGS2 (prostaglandin-endoperoxide synthase 2)
- SULT1E1 (sulfotransferase family 1E member 1)
- LEPR (leptin receptor)
- MIRLET7A1 (microRNA let-7a-1)
- INSR (insulin receptor)
- HGF (hepatocyte growth factor)
- PGRMC1 (progesterone receptor membrane component 1)
- PRKCZ (protein kinase C zeta)
- LEP (leptin)
- ADIPOR1 (adiponectin receptor 1)
